Organism: Homo sapiens
Source: Harmonizome dataset Allen Brain Atlas Prenatal Human Brain Tissue Gene Expression Profiles
Set type: tissue
Association: gene-tissue associations by differential expression of gene across tissues
Measurement: gene expression by microarray

High expression (973):
GRXCR2, OR9G4, PCDHB19P, PCED1B, MUC17, CAPN15, LINC00307, IQCN, PER2, ACTL8, PDZD4, FCAMR, TTC3, OPN5, SYNM, SDK1, KRT6C, LAMB2P1, CLDN7, ZNF761, MATN4, DLL4, HAND2, VENTXP1, IL7,
MAVS, ZNF512B, RPL27, LGALS13, DYTN, LY9, JPH4, WIZ, MLLT6, FOXK1, SBF1, SNAPC4, LOC648987, KRABD2, SLK, DHX37, FAM201B, GAREM2, USP31, LOC645937, MAZ, MECP2, MED13L, CIC, DAB1,
LINC00115, LARP4B, YES1, CENPB, WFIKKN1, PDCD11, CHRNB1, SLC10A2, HOXD12, PLCXD1, SKI, C9, TTBK1, GOLGA7B, WTIP, FCAR, CES3, KDM4B, C10orf62, TGM3, TGIF2LY, IQCF2, ZBTB6, PPP1R27, VCPIP1,
HSPA1L, MTMR4, CHRND, KCNJ14, CSF2RB, BICD2, PHF2, PUDP, EBF4, CUX2, LIPE, CLDN15, SHANK1, REPIN1, CBX5, MICALL1, MAP3K10, ARHGAP35, PRSS42P, PSPN, MDGA1, DENND4B, BCL2L11, IL17RD, GPR132,
CACNG5, FLJ42627, RABL6, ADAMTS10, SAMD1, GPR31, ARHGAP1, DND1P1, ZNF667, CDX4, KRTAP9-3, LINC01000, STK32B, HIP1R, LOC728637, FAM187B, SNAI3-AS1, LINC00482, OR2G6, OR52H1, ZNF697, OR8D1, FDCSP, LOC157562, TOMM20L,
TAF5L, AGAP9, GOLGA4, ZNF573, SRM, ZPBP2, ABCC5, LZTR1, B4GALNT4, PRDX3, LOC100128816, MPRIP, ZNF296, ZNF354C, ZNF254, GDF7, ARHGEF18, CFAP46, TMEM200C, PACS2, WDR86, BRWD3, LOC642852, RGS12, LRP3,
MIEF1, UBN1, PALM, CEP131, IRGC, WAC-AS1, MASP2, ZNF423, ARK2C, MTA1, JPH3, CICP26, BROX, TRAF7, MKNK2, GATD1, DMP1, CHRNA10, LOC649305, UCP3, GNAT2, MEX3D, ZNF862, AMOT, PRR34,
B4GALNT2, SPATA3, DUBR, OR5P2, NALCN, EVL, DCLRE1B, ZNF260, IRAK2, OR9G9, PPP1R12B, ZFTA, CRH, MACF1, SLC25A2, PPBPP1, ZXDC, VASH2, LOC401913, CRISP1, TBC1D13, PPP1R12C, ZNF200, PARVB, APOC4,
SCRIB, LOC440180, CRAMP1, EMX2OS, ADARB2, TP53TG3, ZMIZ2, DICER1, SEMA6B, TENT4A, ZNF675, LATS1, SSX3, IRAK1, NCKAP5L, OR2F1, NF2, ZNF726, KATNIP, BMP2, CLDN1, NSD2, PRR12, TBC1D16, SLC28A1,
FBRSL1, ARHGAP33, ZNF117, PLA2G12B, CHRNA2, SPAG11B, ZNF91, RNF10, IDI2, LOC100128288, ZNF141, SH2B2, ULK1, PBOV1, RNF126, RASSF2, NPIPB5, SYT14, TLNRD1, MFAP3L, MAFK, MSL1, CRACR2A, MGC27345, FIBCD1,
TMSB10, ZNF853, PYGO2, ZNRF2, NUTM2F, LOC730110, FLJ34521, YY1AP1, ZNF826P, ZNF85, NPIPB8, TRIR, MFHAS1, ZNF768, GP1BB, SHANK3, LOC441124, USP42, NPIPB4, NPIPA3, LINC00315, ASH1L, SRCAP, KLF13, YBX3,
ZNF728, PPP2R5E, PCNT, ACACA, BOD1L1, ZNF493, LOC619427, C1QTNF4, NPIPA5, GOLGA2, LOC440461, ZNF358, VPS37D, LMBRD2, PHETA1, GOLGA2P10, VSTM2L, LRRC61, TAS1R1, TEAD4, PATL2, ZNF66, R3HDM2, DUSP8, KDM2A,
LEF1-AS1, FLJ38576, GJC2, ZNF479, ZNF595, WWTR1-AS1, VASH1, SELENON, ZSWIM4, FBF1, ELOVL6, UBXN2B, ANKRD23, CSPG4P2Y, PCDHGA8, KRTAP4-6, LINC02693, HUNK, MTCL2, LINC01102, PLIN4, ARID3B, THPO, RGPD4, GDPD4,
LETR1, SKIC3, ENPP4, PGAP2, ZC3H7B, FASTKD2, OR5M8, GOLGA2P11, ADRA1B, MUC16, PIK3R2, TP53TG5, BCAR4, MIXL1, SLC35E2B, DAB2IP, RSKR, ZNF519, GOLGA3, ZNF766, OR2A14, TTYH3, CTAG2, MIER2, ANKRD28,
NDST1, SLED1, RASD2, SBK1, SCUBE1, LOC100132705, RBM15B, TAF4, MCM3AP, SLX4, KCNK16, RPL7, PAWR, BIRC6, CCT8, CSDE1, TMEM132A, ZBTB7A, ZCCHC14, ARL4C, PNPLA2, SLC25A3, ZNF681, SELP, CCDC163,
LOC401052, CICP22, LSS, HCG22, POM121L8P, ARID1B, PLA2G2E, TSPAN18, LINC02870, MGRN1, SYDE2, DENND11, ZNF730, NHSL3, ZNF737, AREL1, PROSER3, SF3A2, GP6, SPEN, EIF2S3, ZG16, PLXNA4, RPS25, SEPTIN3,
ADARB1, GZMH, OVCH1, CCDC57, KREMEN1, BAHCC1, KRT31, ABCA11P, STRA6, HR, RBBP4P1, ZGLP1, P2RX3, DOP1B, MIR600HG, HYAL1, OR52N5, OR10A5, DUSP21, MTPAP, NINL, FAR2P1, XAB2, SLCO6A1, ZNF652,
MYH8, ZNF704, RBP5, CASS4, ZNF492, DUSP8P1, ZNF962P, NCBP3, FLJ37201, PADI6, C2CD3, ITCH, HIPK2, FRYL, NAV2, F2RL3, TTC28, RBP3, NPRL3, COPG2, MAGEA9, CEACAM6, SLC16A5, MIDN, SLC22A25,
MCEMP1, DESI2, CD300E, BTBD18, CLCN6, GNAT1, GOLGA2P5, IL36A, SOCS7, NFIX, CFAP57, PPP1R9B, RPS4X, MAF, APC2, LINC00294, GOLGA2P7, KRT79, CRCT1, UVRAG, HIC2, PART1, NR2C2, ZNF592, TTTY6B,
HUWE1, KCNA10, ZNF429, FOXN3, TEX264, TMEM86B, ZNF213, TMEM120B, LRRC45, HDGFL2, APOBEC3A, NEURL1, TMEM97, UBE4A, NOL4L, C9orf85, FLJ38668, CPLANE1, PACS1, SLC25A27, LCE1B, SCRT2, MAGEC1, LOC100132005, OR5I1,
ZNF208, CCDC85C, ZNF714, NYAP2, CYP3A4, CIBAR1, DPYSL2, DVL1, NSMF, SUPT5H, KNDC1, RIMBP2, ANKRD36BP1, SARM1, RRN3P3, PRKAA2, MRRF, WFDC8, PPP1R14B, CA1, EIF3L, MCF2L, STAU1, VN1R1, BPIFA3,
ARHGAP32, ZYX, DNAJC5B, FLJ32154, SRRM5, SERPINB10, OR10P1, TNNI1, SIGLEC7, OR6C2, GJA3, PAXIP1-AS2, SEPTIN12, HDAC5, PON1, LOC646513, LILRA3, GALNT6, FGF13, ZNF733P, RANBP10, LOC100289026, MAN2B1, APOBEC3B, GIP,
ZBTB42, SFR1, PHF21A, TAF3, THRAP3, IL17A, LENG8, PTPRO, H1-8, CTAG1B, CEP290, SPMIP10, CDH16, PC, LOC346329, LINC00997, TPGS1, GHDC, ZNF8, NOP53, OR2W5, FOXI1, NUTM2E, SEPTIN9, GMEB1,
ZNF354A, CASP2, ENTPD5, IRGM, SETD1B, HDGF, SLC67A1-AS, WDR55, CYB561D1, ZNF736, BORCS8-MEF2B, BCL3, HEYL, KCNJ15, RAX, SF3B4, GOSR1, CIBAR1P2, ABCC1, CAMK2N2, APOBEC2, TFE3, ERVV-1, LOC100506282, DUX4L15,
RHOT2, NNT, GPATCH8, HSF1, ZNF43, LPGAT1, STXBP2, CAPN8, SPATA31J1, OR5K4, TBC1D10B, ZNF56P, CA5A, OR11H6, STRBP, NRIP3, COA8, CMC2, SHC3, MAMLD1, CCL17, RHOBTB3, TTLL2, OBSCN, AHCTF1,
CD2, TSC2, LOC100288893, ZNF738, ANKRD13D, NCS1, KCNK7, HOXB6, TENT5C, CTTN, FOXD2-AS1, IL13, SLC5A5, CYP3A7, CBLN2, TPRN, CSMD3, ZNF202, OR5L2, ART5, LOC100130507, WNT3, POU3F3, RGMB, GRK4,
ZNF224, SMG1P2, TNRC18, ERMN, ITGA5, PYGO1, ADAMTSL5, PPM1F, FTO, SNX29, RPSA, THSD7B, PEX6, FABP4, FAT4, NPAS1, RAB11FIP3, MAP3K13, ZNF542P, SSX9P, SBNO1, SMIM22, ACAP3, COX4I2, FBXO41,
USP22, CEP170B, JMJD1C-AS1, PKD1L2, ZNF665, SCD, RPS6KA2, ANKRD11, RNF44, ANKRD52, RHOF, SH3GL1, CALCB, ZNF92, DLX4, CHMP4C, LOC100133150, POU6F1, OR5D16, APOA5, RPS27A, LOC100294391, CTRL, UACA, IGSF23,
TTTY15, ANKRD16, ADAT1, CSRP2, OR7D2, SPATA31G1, GAFA3, LOC100287869, CD101, LINC00342, ALDH18A1, LVRN, CABLES2, LOC440311, CAVIN4, FOXR1, NOS1, CNR1, ASPNAT, CSNK1G2, ZNF678, DEFB136, FBXL18, CYP7A1, ISLR,
FAM47B, GRIN2C, CTF1, UTY, MICAL1, LCN1, IL5, AGAP2, PLN, GALNS, GAPDH, NLRP12, CLEC10A, MAP3K9, GNA11, LOC729683, ANKRD17, VPS53, TEX13B, TFF1, PRRT4, ATF6B, GLB1L3, KDM5D, ADH4,
ZDHHC8, BRD10, EXOC6, XAGE2, GCNA, CCT6A2P, ALKBH3, PFAS, MNT, SUPT20HL1, ERCC6L2, AFF2, B3GAT1, ZNF507, FMO2, OR5F1, DCD, BHLHA15, AGO3, OIP5-AS1, IL32, MICALL2, ZFP69B, OR2V2, SPINT3,
ZNF880, LIF, POM121L12, SPATA9, R3HDM4, ZNF430, RANBP2, PROM1, FGF9, SLA2, FARP1, EN1, OR2A4, TCP1P3, ZNF524, TXLNGY, TMEM31, IPO7, ITK, SLC25A53, FLJ32742, LOC100131479, RAB43, ZNF683, SETD2,
RPL23AP82, UBE2J1, PCDHB18P, S100P, HGFAC, LOC100129831, ELK4, PRR14L, ARL10, DMPK, ACAT2, CYP27C1, KRABD3, RUSC1-AS1, COX10, ZNF598, AP4E1, CHIA, HGS, BCR, GARIN2, ZNF468, POU2F2, DKFZP586I1420, SLC26A1,
RESF1, ILF3, ATXN7L3, ANK1, TMEM72, HTR3A, EVI2B, CLASRP, EYA3, SP2, FSIP2, TAL2, OTOP2, HHATL, TFAP2E, CCSER1, PKN1, PLEKHM2, LRRTM2, SP9, MIRLET7BHG, SGSM2, MARK2, PCDH18, ZNFX1,
CLNK, LTB4R2, NOL10, PLPPR3, TUBB2B, ZNF100, KRT78, FUT3, MGAT4D, INSIG1, ZFHX2, IL22RA1, KRTAP4-8, SH3PXD2B, GAREM1, OIT3, LOC100190986, RHOH, RFLNB, MEAF6, LARS1, LINC01278, BDP1, GKN1, MYO15B,
OR13C4, IZUMO1R, RC3H1, ALPL, ROBO1, SRCIN1, ERBB4, VSIG10L, DPY19L1P1, RNF150, CEMIP2, PCARE, PRDM2, DOK7, SYCP2L, LZTS1, LDHAL6A, PCAT4, ANKRD24, LCN9, PHACTR1, RPL13AP20, ADAM6, SH3PXD2A, UBXN7,
MCUR1, ANGPT4, XIRP2, RAD54L2, SUCO, CNKSR1, SLN, SEPTIN7P2, OR5K3, ITPRIP, ZNF205, TRA2A, TRABD, NAF1, TCN1, KCNJ2, PRR14, ZSWIM1, KDM8, OR13H1, SHPK, NDST3, NPLOC4, LOC730234, ZNF646,
LCE3E, ZNF417, CHFR, FAT2, NOXA1, ASB18, GIGYF1, FBXO45, TNFSF18, FGF12, FAM193B, MEFV, TUBA1B, TAF1C, ZEB2, FBXO46, BAG6, HMBOX1, GPR153, CCDC125, ANXA2R, NOA1, EYA1, SACK1H, MELTF,
LOC284648, ZNF214, NUCB1, FAM167B, DAZAP1, LOC283788, ALOX15B, APLNR, CAMSAP3, PRKG2, BAZ2A, PTF1A, NRG4, RLF, SLC45A3, FOXI3, MPPED1, MUC3A, PALMD, APOBR, SRRM3, KCTD5, RBM34

Low expression (616):
CIART, CTSB, SURF4, YIPF1, RETSAT, NIPAL3, PTH1R, FAM162A, RASAL1, CTSC, SCIN, LOC100289361, MEST, PDHB, ACY3, SLC12A6, UBR2, ZNF394, PTGS2, PNPO, PAGE4, MS4A4A, ADAMTS8, GSTZ1, AUP1,
SIL1, FCGR3B, NSUN4, ALG1, ACOT12, USP53, SLC47A1, VN1R5, CTAGE9, TMEM92, COPS7A, BLNK, IFT70A, CLCN7, PLXDC2, DPH6, MGMT, FNTB, LMBR1, GJB6, CDS2, GEMIN8P4, TMEM179B, GAA, IQCK,
TM2D1, PTRH1, RER1, RASGRP1, SLC35F6, CD36, NUDT7, TRAF3IP3, TRIM25, PIGP, PRKN, SLAMF1, TARBP1, C2CD4D, ACADS, CBR1, SGK3, PPT1, TUBA3E, ARMC9, BCAP31, SKAP2, TMCC3, HIBADH, DEF6,
GSTA4, SEMA4D, SPTLC2, CARD9, PDIA3P1, NEK7, LMAN2L, CELA3A, UFL1, UBL5, NDRG3, CTSLP6, MSTN, TESK2, ASB7, B3GNT1, MTO1, LILRB4, KRT18P65, CFAP157, PAAF1, ADAMTS3, DHRS2, PCBP3, PAQR5,
C1orf74, EPHX1, TDRD9, ZNF132, CARD16, RSPH1, P2RX4, TMEM70, CD27, CTNS, PLOD1, ARRDC2, TRHDE, ALDH4A1, HAS1, NCF1, VEGFA, HEXA, SLC22A6, OAZ1, CRELD1, MKRN2, PEF1, JADE2, HLA-DRB4,
CNPY3, IRF1, SIDT1, TMEM9, MSR1, NPRL2, PSAP, GBA1, MGST1, SNTA1, ARSI, NDUFAF1, CLTRN, FGL2, CTSF, SENP2, AAMP, NRBP1, MARCHF1, MRPL17, TSPAN3, RNF121, FCRL5, LAMP2, RBM22,
ZNF77, TPCN1, C5orf22, ITM2B, LDHA, SLCO1B7, NSUN3, ZDHHC4, ROPN1L, RXFP1, FCGR1BP, GSTA1, SALL4, PTPRA, SLC4A2, PDCD4-AS1, AGMAT, SKAP1, ZNF875, GLT8D1, ATP2A3, MYDGF, C11orf97, C4A, PEBP4,
TASP1, APOL6, MCOLN1, MEIOC, LOC100132319, NUFIP1, WNT16, HMBS, GABARAPL1, RHBDD2, RAPGEF6, GLB1L, TNP2, LPIN3, OXCT2, AOAH, COQ10A, FNDC3A, SFTPC, TXNDC12, C19orf38, GAL3ST4, SHISAL2A, ZBBX, ZNF876P,
IRF3, CARD17P, NF1, SMARCD2, PDIA3, C14orf119, P4HB, STRN, NUBPL, MAPK1, TOMM34, SIX4, CHRDL2, EXPH5, CCL4, KRT1, USP5, LRPAP1, MYOZ2, METAP1, GP9, DNHD1, LY75, TIMMDC1, LAIR2,
CGA, SAMSN1, SLIT3, ZNF79, RASGRF2, MYO7B, SRA1, ISCU, WDPCP, HRK, ZBTB3, CFAP61, DAD1, GNPDA1, ACOT2, ZDHHC1, ACCSL, ZFYVE21, SLC25A17, APH1B, CPEB1, EPN2, RASSF7, RCC1L, KLHDC4,
PIEZO2, CD53, LOC199882, GPC3, SRSF6, ATG101, RAD51B, IFNGR1, DHX58, LZTFL1, TMEM161B, CHP2, NPTX1, ALG1L1P, PPP2CA, HBE1, HDHD3, TBC1D22A, ATP1B3, FGFBP2, CTAGE11P, GRAMD2A, FOLR2, SELENOF, SLC15A4,
OSTCP1, ANKRD18A, CCNYL1, TUBA3C, GLYATL1, BTN3A3, PRLH, MLIP, PGAM4, GBGT1, L3MBTL1, RBM23, BSG, LOC171391, FGF1, WDR75, CHRFAM7A, VAV1, FECH, PARVG, ARL6IP1, CNPY4, RHEBL1, ANGPTL6, SPTBN5,
HLA-L, EMC7, TANGO6, PPAT, TP53BP1, EML2, CDK17, RPUSD3, RNASE2, IRF6, B9D2, ABHD16A, ACTRT3, TRMU, PNPLA4, ZNF788P, HERC5, FCGR1A, PSMD12, KRT18, PSENEN, TNNC2, ADAMTS1, LONP2, OR2J2,
IGLL3P, MAP2K1, PRMT5, CDR2, RRAGB, USP19, DNAAF19, ATP6V1B2, LETM2, C4orf50, ARSH, PIGK, RPN1, MUL1, CYB561D2, FAH, TRPM2, CNP, LYRM9, DPCD, ERICH6, GJB2, PLA2G7, FAM86B1, ZNF385B,
AP3B1, NPC2, OSCP1, TEX29, TPST2, MYF6, SARS2, DRC1, FKBPL, TOB1, SPANXD, RAB7A, ASB12, EDARADD, TSPYL4, RHPN1-AS1, TMEM86A, ARHGAP30, TMEM171, DRG2, IFT54, REEP5, TXLNB, HLA-A, RRAD,
PTGFRN, CTSL3P, TUBB8, PGAM5, VPS13A, CES1, GBA1LP, TCP10L3, CIMIP5, ACP2, SNIP1, SEC24D, SRP14, CASP3, MRPL14, ANKRD13C-DT, BTBD1, VPS35, MRPS6, GPR160, AIFM3, DGAT2, FANCL, PSTPIP1, RPP38,
CTSL, SLC66A3, LHX8, ANO10, PIGH, LRRC37A6P, ANKRD7, FAM86B3P, COMMD7, IGSF22, TMEM59L, ZMYND12, CANT1, CAPNS2, TMCO4, GMPR, ZNF717, SSTR2, ERBB3, SMOC2, GCA, SPESP1, PARD6B, DRC3, USP46-DT,
SGCZ, KIAA2013, RASEF, LOC100132062, RPS6KA1, KLK5, BIN2, GABRG3, HSPA1A, LOC100287704, LINC00473, DACH2, IPCEF1, ZNF648, HIGD1A, THBS4, UMODL1, APOBEC3C, AKAP19, RHBG, SLC35F3, NOP9, UBIAD1, MAGED2, AMACR,
NMRK2, LRP11, ARMC7, EDEM2, PTCD2, CEP85, DDX27, ZNF572, NTPCR, SLC22A17, IMPA1, MRPL57, CACNG3, APOC2, FAM167A-AS1, MEPE, CFHR4, EIF4E1B, CD14, APOB, SVOPL, CEP83-DT, PODNL1, D2HGDH, PRDX6,
SULF1, AGFG1, SERPINF1, KCNJ11, ZHX2, TRIP12, TRAPPC2L, SPAG16, BPNT1, LDHC, DYNC2I1, LCN2, VIT, SLCO1B1, EMC2, GOLM1, RPLP1, LIPT2, TMEM43, RABGAP1L, COMP, MANBA, EMC1, HBZ, CCNDBP1,
SHQ1, CPE, MRPS28, LILRB3, SLC52A2, SDHB, CFAP251, GPAT4, SANBR, VWA8, FNDC3B, CCNB3, ABCF3, C22orf23, N4BP2L1, AKR1E2, UBA7, F11R, TMEM116, PGAM1, METTL17, SYAP1, CYP2S1, CCNO, MBLAC2,
PAH, SLC30A3, ACTR1B, PSMB1, MRS2, CAT, CRELD2, TNFRSF11A, ERI3, C8A, DOLK, SNX33, SLC25A38, SACM1L, SRSF2, POR, TM7SF3, GDF10, P4HA2, LAMTOR2, HLA-DMB, VANGL1, CASP8, XKR9, IFIH1,
PGAM1P5, ISCA2, SLC30A5, PIK3IP1, FAM13C, HESX1, FAM86C1P, ARMH1, PIGG, PARS2, RAPGEF4, PIGN, TUBE1, AGAP4, NOCT, HCG4, DYNLRB2, TLR5, AKAP14, SLC15A2, TCTA, PRKAG1, PMM2, TPI1, KLHL40,
SLC26A6, SNCG, CCNA1, SRPRA, LMBRD1, DCDC2, CBY1, MRNIP, GJD3, LINC00593, RNF214, LIPA, CCDC136, PIGT, DNAAF10, MYO7A, TFR2, LRRC74BNL, REG1CP, LOC441204, PODN, STAB2, DNAJC11, CNOT11, NDUFS3,
TMEM254, BBS12, ITM2C, SERPINE1, SLC36A2, VSIG4, PSMD10, AP3S2, COL7A1, YARS2, NKG7, SYCE2, TRIM49, STAMBPL1, MANBAL, CAP1

Gene set: MZ in dorsolateral prefrontal cortex
